microRNA set: RP11-126O1.5
Species: Homo sapiens
Database: miEAA, NPInter mature

microRNAs (12):
hsa-miR-139-3p, hsa-miR-18a-3p, hsa-miR-18b-5p, hsa-miR-212-5p, hsa-miR-296-3p, hsa-miR-324-3p, hsa-miR-370-3p, hsa-miR-423-5p, hsa-miR-4735-5p, hsa-miR-493-5p, hsa-miR-6893-3p, hsa-miR-744-3p
